# Dyspnea

Organism: Homo sapiens
Source: Harmonizome dataset HuGE Navigator Gene-Phenotype Associations
Set type: phenotype
Association: gene-phenotype associations by automated GWAS curation
Measurement: genetic association by text-mining

Difficult or labored breathing. (Human Phenotype Ontology, HP_0002094)

Genes (8):
- MTHFR (methylenetetrahydrofolate reductase)
- TGFB1 (transforming growth factor beta 1)
- SERPINA1 (serpin family A member 1)
- FGFR2 (fibroblast growth factor receptor 2)
- FGFR1 (fibroblast growth factor receptor 1)
- CHEK2 (checkpoint kinase 2)
- FLT4 (fms related receptor tyrosine kinase 4)
- F5 (coagulation factor V)
